# anauxetic dysplasia 3

Organism: Homo sapiens
Source: GenCC gene-disease validity submissions

Genes (1):
- RMP64 (ribonuclease MRP subunit p64): strong (autosomal recessive, PanelApp Australia) PMID:26633546 PMID:29620724

Identifier: MONDO:0030019
